TAF12
Saccharomyces cerevisiae, YeastEnrichr library PPI Hubs BioGRID 2018

Set type: interaction partners of the named gene

Genes (121):
ADA2, ADH1, ARG81, ASF1, ATP7, BDF1, BMH2, CBF1, CCR4, CCZ1, CDC39, CHD1, CNA1, COY1, CSE2, DHH1, DIT1, DSN1, ECM19, ELF1, ESA1, FBA1, GAL11, GAL4, GCN4,
GCN5, GIS2, HAL9, HEK2, HFI1, HSC82, HSP26, HSP82, INO2, INO80, KAR2, MED4, MMS22, MOT1, MPT5, MRL1, MRS1, MYO1, NAB2, NGG1, NOG1, NOP58, NOT5, ORC1, PDR1,
PIL1, RAP1, RCK1, REB1, RGT1, RLP24, RPC82, RPF2, RPL12A, RPL14A, RPL1A, RPL20A, RPL2A, RPL30, RPO31, RPP0, RPP1A, RPP1B, RPP2A, RPP2B, RPS30B, RPS9A, RRN3, SBP1, SEC2,
SGF11, SGF29, SGF73, SIN4, SMB1, SPT10, SPT15, SPT20, SPT21, SPT3, SPT5, SPT7, SPT8, SRB2, SSA3, SUA7, SUS1, SWE1, SWI6, TAF1, TAF10, TAF11, TAF12, TAF13, TAF14,
TAF2, TAF3, TAF4, TAF5, TAF6, TAF7, TAF8, TAF9, TAO3, TDH2, THP1, TIF1, TIF6, TRA1, TUB2, UBA2, UBC9, UBI4, UBP8, VPS1, YGR130C
